EPAS1 (endothelial PAS domain protein 1) (part 2 of 3)
Homo sapiens, GTRD 20.06

Method: at least one ChIP-seq meta-cluster of the factor in the promoter, -1000 to +100 bp from the transcription start site

Bound genes, continued:
ENSG00000255254, ENSG00000255292, ENSG00000255330, ENSG00000255339, ENSG00000255432, ENSG00000255439, ENSG00000255443, ENSG00000255568, ENSG00000255642, ENSG00000255872, ENSG00000255966, ENSG00000255968, ENSG00000255992, ENSG00000256083, ENSG00000256196, ENSG00000256206, ENSG00000256292, ENSG00000256514, ENSG00000256540, ENSG00000256566, ENSG00000256591, ENSG00000256632, ENSG00000256742, ENSG00000256825, ENSG00000256861,
ENSG00000257062, ENSG00000257137, ENSG00000257303, ENSG00000257433, ENSG00000257488, ENSG00000257497, ENSG00000257531, ENSG00000257649, ENSG00000257830, ENSG00000257839, ENSG00000257920, ENSG00000258017, ENSG00000258082, ENSG00000258101, ENSG00000258179, ENSG00000258186, ENSG00000258311, ENSG00000258325, ENSG00000258404, ENSG00000258457, ENSG00000258529, ENSG00000258565, ENSG00000258605, ENSG00000258623, ENSG00000258633,
ENSG00000258650, ENSG00000258655, ENSG00000258674, ENSG00000258677, ENSG00000258704, ENSG00000258711, ENSG00000258722, ENSG00000258754, ENSG00000258790, ENSG00000258793, ENSG00000258955, ENSG00000258957, ENSG00000258989, ENSG00000259003, ENSG00000259132, ENSG00000259164, ENSG00000259171, ENSG00000259215, ENSG00000259242, ENSG00000259251, ENSG00000259265, ENSG00000259347, ENSG00000259349, ENSG00000259354, ENSG00000259424,
ENSG00000259522, ENSG00000259595, ENSG00000259609, ENSG00000259641, ENSG00000259712, ENSG00000259720, ENSG00000259788, ENSG00000259827, ENSG00000259843, ENSG00000259864, ENSG00000259943, ENSG00000259953, ENSG00000260000, ENSG00000260018, ENSG00000260101, ENSG00000260156, ENSG00000260170, ENSG00000260233, ENSG00000260274, ENSG00000260352, ENSG00000260493, ENSG00000260519, ENSG00000260572, ENSG00000260657, ENSG00000260669,
ENSG00000260729, ENSG00000260735, ENSG00000260778, ENSG00000260861, ENSG00000260870, ENSG00000260927, ENSG00000261067, ENSG00000261071, ENSG00000261130, ENSG00000261227, ENSG00000261420, ENSG00000261423, ENSG00000261431, ENSG00000261458, ENSG00000261575, ENSG00000261635, ENSG00000261717, ENSG00000261886, ENSG00000262001, ENSG00000262097, ENSG00000262294, ENSG00000262633, ENSG00000262660, ENSG00000263017, ENSG00000263063,
ENSG00000263096, ENSG00000263212, ENSG00000263293, ENSG00000263307, ENSG00000263627, ENSG00000263682, ENSG00000263884, ENSG00000263934, ENSG00000263963, ENSG00000264057, ENSG00000264070, ENSG00000264527, ENSG00000264538, ENSG00000264545, ENSG00000264772, ENSG00000265690, ENSG00000266190, ENSG00000266304, ENSG00000266473, ENSG00000266929, ENSG00000266955, ENSG00000266959, ENSG00000266969, ENSG00000266995, ENSG00000267032,
ENSG00000267048, ENSG00000267110, ENSG00000267112, ENSG00000267278, ENSG00000267280, ENSG00000267282, ENSG00000267314, ENSG00000267360, ENSG00000267375, ENSG00000267395, ENSG00000267396, ENSG00000267446, ENSG00000267452, ENSG00000267475, ENSG00000267507, ENSG00000267519, ENSG00000267582, ENSG00000267598, ENSG00000267629, ENSG00000267676, ENSG00000267717, ENSG00000267737, ENSG00000267751, ENSG00000267764, ENSG00000267990,
ENSG00000268230, ENSG00000268438, ENSG00000268858, ENSG00000269019, ENSG00000269038, ENSG00000269054, ENSG00000269139, ENSG00000269352, ENSG00000269403, ENSG00000269580, ENSG00000269590, ENSG00000269859, ENSG00000270069, ENSG00000270419, ENSG00000270495, ENSG00000270604, ENSG00000270607, ENSG00000270634, ENSG00000270808, ENSG00000270866, ENSG00000271040, ENSG00000271086, ENSG00000271335, ENSG00000271361, ENSG00000271618,
ENSG00000271741, ENSG00000271784, ENSG00000271853, ENSG00000271855, ENSG00000271888, ENSG00000272057, ENSG00000272068, ENSG00000272086, ENSG00000272146, ENSG00000272162, ENSG00000272273, ENSG00000272384, ENSG00000272438, ENSG00000272502, ENSG00000272523, ENSG00000272524, ENSG00000272556, ENSG00000272663, ENSG00000272677, ENSG00000272679, ENSG00000272734, ENSG00000272916, ENSG00000272931, ENSG00000272933, ENSG00000272969,
ENSG00000272980, ENSG00000273004, ENSG00000273151, ENSG00000273154, ENSG00000273155, ENSG00000273184, ENSG00000273249, ENSG00000273331, ENSG00000273341, ENSG00000273674, ENSG00000273812, ENSG00000273961, ENSG00000274293, ENSG00000274322, ENSG00000274430, ENSG00000274760, ENSG00000274798, ENSG00000274874, ENSG00000275103, ENSG00000275198, ENSG00000275372, ENSG00000275646, ENSG00000275674, ENSG00000275942, ENSG00000276428,
ENSG00000276496, ENSG00000276784, ENSG00000276805, ENSG00000276992, ENSG00000277324, ENSG00000277460, ENSG00000277524, ENSG00000277602, ENSG00000277757, ENSG00000277830, ENSG00000277941, ENSG00000277981, ENSG00000278013, ENSG00000278050, ENSG00000278144, ENSG00000278324, ENSG00000278334, ENSG00000278400, ENSG00000278477, ENSG00000278665, ENSG00000278863, ENSG00000278982, ENSG00000278991, ENSG00000279029, ENSG00000279075,
ENSG00000279140, ENSG00000279164, ENSG00000279173, ENSG00000279198, ENSG00000279235, ENSG00000279259, ENSG00000279320, ENSG00000279354, ENSG00000279362, ENSG00000279407, ENSG00000279412, ENSG00000279430, ENSG00000279450, ENSG00000279488, ENSG00000279590, ENSG00000279602, ENSG00000279613, ENSG00000279689, ENSG00000279691, ENSG00000279692, ENSG00000279789, ENSG00000279799, ENSG00000279827, ENSG00000279901, ENSG00000279988,
ENSG00000280042, ENSG00000280139, ENSG00000280155, ENSG00000280186, ENSG00000280303, ENSG00000280326, ENSG00000280331, ENSG00000280333, ENSG00000280367, ENSG00000280426, ENSG00000280440, ENSG00000280607, ENSG00000280734, ENSG00000280893, ENSG00000280916, ENSG00000280987, ENSG00000281162, ENSG00000281311, ENSG00000281348, ENSG00000282278, ENSG00000282527, ENSG00000283023, ENSG00000283138, ENSG00000283156, ENSG00000283234,
ENSG00000283236, ENSG00000283299, ENSG00000283321, ENSG00000283352, ENSG00000283451, ENSG00000283563, ENSG00000283580, ENTPD1-AS1, ENTPD6, ENTPD7, ENY2, EOGT, EOLA1, EOLA1-DT, EP300, EPB41, EPB41L3, EPB41L4B, EPB41L5, EPC1-AS1, EPCIP-AS1, EPDR1, EPHA2, EPHA5, EPHA5-AS1,
EPHB1, EPHB3, EPHB4, EPHB6, EPIC1, EPN1, EPN3, EPO, EPRS1, EPS15, EPS15L1, EPS8, EPS8L1, EPS8L2, ERAP1, ERAP2, ERBB3, ERC1, ERCC1, ERCC2, ERF, ERGIC1, ERI2, ERICH6-AS1, ERLIN1,
ERLIN2, ERMAP, ERMARD, ERMN, ERO1A, ERP29, ERRFI1, ERVK3-1, ESCO1, ESPL1, ESPN, ESPNL, ESR2, ESRP2, ESYT1, ESYT2, ETFA, ETFRF1, ETNK1, ETNK1-DT, ETS1, ETV2, ETV3, ETV4, ETV5,
ETV6, EVA1A-AS, EVA1C, EVC, EVI5, EWSR1, EXD2, EXOC3, EXOC3L1, EXOC4, EXOC7, EXOC8, EXOSC10, EXOSC4, EXOSC5, EXOSC7, EXOSC8, EXT1, EXTL2, EYA1, EYS, EZH1, EZH2, F11R, F12,
F13A1, F2, FA2H, FAABTP, FAAP20, FABP3, FABP5, FABP5P3, FABP6, FADS1, FADS2, FAF1, FAF2, FAH, FAHD1, FAM107B, FAM110A, FAM114A1, FAM117B, FAM120A, FAM120AOS, FAM131B-AS2, FAM133B, FAM13A, FAM13B,
FAM149B1, FAM151B-DT, FAM162A, FAM168A, FAM171B, FAM174A, FAM174A-DT, FAM174C, FAM177B, FAM193B, FAM20C, FAM216A, FAM219A, FAM21EP, FAM227B, FAM228B, FAM229B, FAM234B, FAM240B, FAM3B, FAM3C, FAM43A, FAM47E, FAM78B, FAM81A,
FAM86JP, FAN1, FANCA, FANCB, FANCM, FANK1, FANK1-AS1, FARP2, FASN, FASTK, FASTKD1, FASTKD4, FASTKD5, FAT1, FAUP4, FBF1, FBH1, FBL, FBLN7, FBXL12, FBXL13, FBXL17, FBXL2, FBXL7, FBXL8,
FBXO15, FBXO17, FBXO2, FBXO21, FBXO24, FBXO31, FBXO33, FBXO34, FBXO34-AS1, FBXO36, FBXO38, FBXO4, FBXO42, FBXO44, FBXO46, FBXO9, FBXW11, FCHSD2, FDPS, FDXACB1, FEM1A, FEM1C, FENDRR, FER, FER1L6-AS1,
FERMT1, FERMT3, FEZ2, FGD4, FGD6, FGF1, FGF11, FGFR1, FGGY, FGL1, FHAD1, FHIP1A, FHIP1A-DT, FHIP2A, FHL2, FIBCD1, FIBP, FIGNL1, FIP1L1, FITM2, FJX1, FKBP10, FKBP15, FKBP1A, FKBP2,
FKBP3, FKBP9, FLAD1, FLG-AS1, FLJ46284, FLNB, FLNC, FLOT1, FLOT2, FLRT3, FMC1, FMN1, FMNL3, FMO5, FN1, FNBP4, FNDC3A, FNDC3B, FNDC5, FNIP2, FNTB, FOCAD-AS1, FOS, FOSB, FOSL2,
FOXA2, FOXJ3, FOXM1, FOXN2, FOXN3, FOXO1, FOXO3, FOXP2, FOXP4, FOXP4-AS1, FPR1, FRA10AC1, FRAT1, FRG1BP, FRG1CP, FRG1HP, FRMD3, FRMD4B, FRMD5, FRMD6, FRMD8, FRMPD4, FRS3, FSCN1, FSD1L,
FSIP1, FSTL3, FTL, FTSJ3, FUS, FUT4, FUT8, FUZ, FXYD2, FXYD5, FYN, FYTTD1, FZD1, FZD3, FZD4, FZD4-DT, FZD5, FZR1, G3BP2, G6PC3, GAA, GAB1, GABARAPL1, GABARAPL2, GABBR1,
GABBR2, GABPB1, GABPB2, GABRD, GABRE, GAD1, GADD45A, GADD45GIP1, GAL3ST1, GALE, GALK1, GALK2, GALNS, GALNT10, GALNT12, GALNT6, GALNT9, GALNTL5, GAN, GANC, GAPDH, GAPVD1, GARIN1B, GARNL3, GARS1,
GART, GAS5, GATA6, GATA6-AS1, GATAD2A, GATAD2B, GATB, GATC, GBA1, GBA2, GBA3, GCA, GCAT, GCC2, GCFC2, GCHFR, GCLC, GCLM, GCN1, GCNT2, GCNT2P1, GCNT3, GDAP2, GDE1, GDF15,
GDF5, GDF9, GDI2, GDNF, GDPD5, GDPGP1, GEMIN6, GEMIN7, GEMIN8, GET3, GET4, GFAP, GFER, GFOD1, GFOD3P, GFPT2, GFRA2, GFUS, GGA1, GGA2, GGNBP2, GGPS1, GGT1, GHR, GID4,
GIGYF2, GIPC1, GIPC2, GIPR, GIT2, GJB2, GJB6, GJC1, GKAP1, GLCCI1, GLCE, GLG1, GLI1, GLI2, GLIS2-AS1, GLIS3, GLOD4, GLRX, GLRX2, GLS, GLT8D1, GLT8D2, GLTPD2, GLUD1, GLUD1P3,
GLYCTK, GLYR1, GM2A, GMCL1, GMEB2, GMFB, GMNN, GMPPA, GMPR2, GMPS, GNA11, GNA13, GNA15-DT, GNAI1, GNAI3, GNAL, GNAS, GNAT2, GNB1L, GNB2, GNB4, GNG11, GNG12-AS1, GNG5, GNL3,
GNPDA1, GNPNAT1, GNS, GOLGA1, GOLGA3, GOLGA4, GOLGA5, GOLGA7, GOLGA8A, GOLGA8B, GOLGB1, GOLIM4, GOLM2, GOLPH3, GOLT1A, GOSR1, GOSR2, GPA33, GPAT3, GPATCH2, GPATCH8, GPBP1, GPBP1L1, GPC1, GPC6,
GPCPD1, GPD1L, GPD2, GPI, GPM6A, GPN1, GPN3, GPNMB, GPR107, GPR137, GPR137C, GPR139, GPR141, GPR146, GPR157, GPR158, GPR160, GPR161, GPR176, GPR176-DT, GPR19, GPR39, GPRC5A, GPRC5C, GPS2,
GPSM3, GPT, GPT2, GPX1, GRAMD1B, GRAMD2B, GRIFIN, GRIK3, GRIN2A, GRINA, GRIP1, GRIPAP1, GRK6, GRPEL1, GRPEL2, GSAP, GSDMC, GSE1, GSK3B, GSK3B-DT, GSS, GSTA5, GSTCD, GSTM2, GSTM4,
GSTP1, GSX2, GTF2A1, GTF2A1-AS1, GTF2E1, GTF2H1, GTF2H3, GTF2IP12, GTF3C1, GTF3C2, GTF3C2-AS2, GTF3C3, GTF3C4, GTF3C6, GTPBP1, GTPBP3, GTSE1, GTSE1-DT, GTSF1L, GUK1, GUSB, GUSBP11, GUSBP5, GVQW3, GXYLT1,
GYG2, GYPC, GYS1, GZF1, H1-10, H1-2, H1-8, H1-9P, H2AC12, H2AC21, H2AC6, H2AJ, H2AZ1, H2AZ2, H2AZ2-DT, H2BC12, H2BC18, H2BC3, H2BC6, H2BC7, H3-3B, H4C16, H4C3, H4C4, H4C8,
HABP2, HACD2, HACL2, HADH, HADHA, HADHB, HAGH, HAGHL, HAMP, HAPSTR1, HARS1, HARS2, HAS2-AS1, HAS3, HAUS8, HAVCR1, HBB, HBEGF, HBP1, HCAR3, HCFC1, HCFC1R1, HCFC2, HCG18, HCG20,
HCG25, HCK, HCN1, HCN3, HDAC1, HDAC3, HDAC4, HDAC4-AS1, HDAC5, HDAC7, HDAC9, HDGF, HDHD5, HDHD5-AS1, HDLBP, HEATR3, HECTD1, HECTD2, HECTD4, HEG1, HELB, HELZ, HEMK2, HERC3, HERC4,
HERPUD2, HERPUD2-AS1, HES4, HEXA, HEXA-AS1, HEXD, HEXIM1, HEY1, HGSNAT, HHAT, HIBADH, HIBCH, HIF1A, HIF1A-AS3, HILPDA, HILPDA-AS1, HINFP, HIPK2, HIPK3, HIRA, HISLA, HIST1H3C, HIVEP1, HIVEP2, HIVEP3,
HJURP, HJV, HK1, HK2, HK2-DT, HKDC1, HLA-DMA, HLA-DMB, HLA-V, HLCS, HLF, HLTF, HLX, HM13, HM13-IT1, HMCES, HMG20B, HMGA1, HMGB1, HMGB3P22, HMGCL, HMGN1, HMGN1P33, HMGN2, HMGN4,
HMGXB3, HMMR, HMOX1, HMOX2, HNF4A, HNMT, HNRNPA1L2, HNRNPA2B1, HNRNPA3, HNRNPD, HNRNPDL, HNRNPF, HNRNPH1, HNRNPH3, HNRNPK, HNRNPL, HNRNPLL, HNRNPR, HNRNPU, HNRNPUL1, HNRNPUL2, HNRNPUL2-BSCL2, HOMER1, HOMER3, HOOK1,
HOOK2, HOOK3, HOXA10, HOXA10-HOXA9, HOXA11, HOXA11-AS, HOXA2, HOXA3, HOXA4, HOXB-AS3, HOXB3, HOXB9, HOXC-AS2, HOXC13, HOXD1, HOXD3, HPCAL1, HPN, HPS1, HPS3, HPS5, HPS6, HPSE, HRCT1, HRH1,
HROB, HS1BP3-IT1, HS2ST1, HS3ST2, HS3ST3A1, HSD11B1L, HSD17B2, HSD17B4, HSD17B6, HSD52, HSF1, HSF2BP, HSF4, HSP90AA1, HSP90AB1, HSPA5, HSPA9, HSPB2, HSPB2-C11orf52, HSPD1, HSPE1, HSPE1-MOB4, HTRA2, HYAL2, HYAL3,
HYCC1, HYCC2, HYKK, IARS1, IBA57, IBA57-DT, IBTK, ICA1L, ICAM1, ICE1, ICE2, ID1, ID2, ID2-AS1, ID3, IDE, IDH1, IDH1-AS1, IDH3A, IDI1, IER2, IER3, IER5L, IFFO2, IFI16,
IFI30, IFIT2, IFITM10, IFNGR1, IFNLR1, IFRD2, IFT172, IFT22, IFT25, IFT38, IFT56, IFT70A, IGF1R, IGF2BP2, IGF2BP2-AS1, IGF2BP3, IGF2R, IGFBP3, IGFBP7, IGFL2-AS1, IGSF3, IGSF9, IHH, IKBIP, IKZF5,
IL10RA, IL11RA, IL13RA1, IL15RA, IL17B, IL17RA, IL1R1, IL1RAP, IL21R, IL23A, IL33R, IL4I1, IL6R, IL6ST, ILDR2, ILF2, ILF3, ILF3-DT, ILK, IMMP2L, IMMT, IMP4, IMPDH1, IMPDH2, INAFM2,
INAVA, ING3, ING4, INHA, INHBE, INKA2, INKA2-AS1, INO80, INPP5K, INPPL1, INSIG1, INSIG2, INSR, INTS1, INTS10, INTS11, INTS12, INTS14, INTS2, INTS3, INTS4, INTS6, INTS6-AS1, INTS8, INTS9,
IP6K1, IP6K2, IPMK, IPO11, IPO13, IPO4, IPO8, IPPK, IQANK1, IQCH, IQCH-AS1, IQCK, IQCN, IQGAP3, IQSEC1, IQUB, IRAG1, IRAG1-AS1, IRAK4, IREB2, IRF2BP1, IRF2BP2, IRF8, IRS1, IRS2,
IRX1, IRX2, IRX4, IRX4-DT, ISCA1, ISG15, ISG20, ISG20L2, IST1, ISY1, ISY1-RAB43, ITCH, ITFG2, ITFG2-AS1, ITGA2, ITGA3, ITGA6, ITGA7, ITGAM, ITGAV, ITGAX, ITGB1, ITGB1-DT, ITGB1BP1, ITGB2,
ITGB2-AS1, ITGB3BP, ITGB4, ITGB5, ITGB8, ITM2B, ITPK1, ITPR2, ITPRIP, ITSN1, ITSN2, IVNS1ABP, IWS1, IZUMO4, JADE1, JAG1, JAK2, JAK3, JAKMIP1, JARID2, JARID2-AS1, JKAMP, JMJD1C, JMJD1C-AS1, JMJD4,
JMJD6, JPT1, JPX, JUN, JUNB, JUND, KALRN, KANK2, KANSL1, KANSL1-AS1, KANSL1L, KANSL2, KANSL3, KAT14, KAT2B, KAT5, KAT6A, KAT6B, KAT7, KBTBD2, KBTBD3, KBTBD4, KCNA2, KCNA3, KCNAB2,
KCNC4, KCNC4-DT, KCNG1, KCNH1, KCNH5, KCNIP2-AS1, KCNIP3, KCNJ15, KCNJ4, KCNJ5-AS1, KCNK1, KCNK3, KCNK5, KCNMA1, KCNN1, KCNN4, KCNS3, KCP, KCTD10, KCTD11, KCTD15, KCTD16, KCTD20, KCTD21, KCTD5,
KCTD7, KDELR3, KDM1A, KDM2A, KDM2B, KDM3A, KDM4B, KDM4C, KDM5A, KDM5C, KDM7A, KDM7A-DT, KDSR, KEAP1, KGD4, KHDC4, KHDRBS1, KHK, KHSRP, KIAA0319, KIAA0319L, KIAA0513, KIAA0586, KIAA0753, KIAA0930,
KIAA1191, KIAA1217, KIAA1549, KIAA1958, KIF12, KIF14, KIF16B, KIF17, KIF1B, KIF21A, KIF2C, KIF9, KIFBP, KIFC1, KIFC2, KIFC3, KIN, KIRREL1, KIZ, KL, KLF10, KLF13, KLF3, KLF4, KLF6,
KLF7, KLHDC10, KLHDC3, KLHDC7A, KLHDC7B-DT, KLHDC9, KLHL12, KLHL14, KLHL21, KLHL22, KLHL24, KLHL27, KLHL42, KLHL5, KLK11, KLK2, KLLN, KLRD1, KLRK1, KMO, KMT2A, KMT2C, KMT2E, KMT5B, KMT5C,
KNL1, KNOP1, KNSTRN, KNTC1, KPNA1, KPNA4, KPNA5, KPNA6, KPNA7, KPNB1, KPNB1-DT, KRABD3, KRAS, KRCC1, KRI1, KRR1, KRT17, KRT18, KRT18P12, KRT19, KRT19P3, KRT223P, KRT7, KRT75, KRT8,
KRT80, KRT8P12, KRTAP2-3, KRTAP2-4, KRTAP20-4, KSR1, KTI12, KXD1, L1CAM, L2HGDH, L3HYPDH, LACC1, LACTB, LACTB2, LAD1, LAMA1, LAMA3, LAMB1, LAMB3, LAMC1, LAMC2, LAMP1, LAMTOR3, LAMTOR5, LAMTOR5-AS1,
LARGE1, LARGE1-AS1, LARP1, LARP1B, LARP7, LARS2, LASP1, LAT2, LATS2, LBH, LBR, LCMT2, LCORL, LCP1, LDAH, LDB1, LDHA, LDLR, LEAP2, LEMD1, LEMD2, LEO1, LETM1, LETMD1, LFNG,
LGALS1, LGALS3, LGALS3BP, LGALS8, LGALS8-AS1, LGR5, LHFPL3-AS1, LHFPL5, LHFPL6, LIFR, LIFR-AS1, LIG1, LILRB3, LIMA1, LIMD1, LIMK1, LIMK2, LIMS1, LIN54, LINC00210, LINC00240, LINC00261, LINC00303, LINC00336, LINC00410,
LINC00471, LINC00473, LINC00484, LINC00501, LINC00513, LINC00561, LINC00592, LINC00607, LINC00680, LINC00687, LINC00707, LINC00862, LINC00881, LINC00886, LINC00898, LINC00908, LINC00922, LINC00941, LINC00964, LINC00973, LINC01010, LINC01011, LINC01013, LINC01016, LINC01089,
LINC01091, LINC01101, LINC01109, LINC01111, LINC01116, LINC01126, LINC01128, LINC01132, LINC01134, LINC01144, LINC01194, LINC01227, LINC01234, LINC01270, LINC01271, LINC01275, LINC01291, LINC01293, LINC01303, LINC01336, LINC01356, LINC01363, LINC01392, LINC01409, LINC01411,
LINC01426, LINC01431, LINC01433, LINC01465, LINC01470, LINC01484, LINC01485, LINC01508, LINC01513, LINC01547, LINC01559, LINC01569, LINC01605, LINC01607, LINC01629, LINC01635, LINC01638, LINC01664, LINC01679, LINC01730, LINC01767, LINC01775, LINC01776, LINC01778, LINC01781,
LINC01825, LINC01843, LINC01884, LINC01910, LINC01915, LINC01929, LINC01960, LINC01962, LINC02015, LINC02026, LINC02028, LINC02029, LINC02068, LINC02098, LINC02104, LINC02142, LINC02192, LINC02199, LINC02201, LINC02205, LINC02226, LINC02243, LINC02257, LINC02261, LINC02268,
LINC02274, LINC02288, LINC02293, LINC02321, LINC02361, LINC02363, LINC02380, LINC02392, LINC02453, LINC02454, LINC02530, LINC02532, LINC02541, LINC02542, LINC02611, LINC02614, LINC02615, LINC02709, LINC02733, LINC02739, LINC02742, LINC02756, LINC02774, LINC02777, LINC02831,
LINC02846, LINC02863, LINC02889, LINC02971, LINC02980, LINC02985, LINC03009, LINC03033, LINC03034, LINC03062, LINC03070, LINC03140, LINC03143, LINC03146, LIPA, LIPC-AS1, LIPT1, LITATS1, LIX1L-AS1, LLGL2, LLPH, LLPH-DT, LMAN1, LMAN1L, LMBR1,
LMCD1, LMF1, LMLN, LMNA, LMNTD2, LMO4, LMO7, LMO7-AS1, LMTK2, LNC-LBCS, LNCATV, LNCOC1, LNX1, LOC100130801, LOC100131496, LOC100289230, LOC100419046, LOC100421257, LOC100422549, LOC100505942, LOC100507053, LOC101060000, LOC101926907, LOC101927018, LOC101927237,
LOC101927434, LOC101927588, LOC101927609, LOC101927661, LOC101927687, LOC101928335, LOC101928516, LOC101928796, LOC101929106, LOC101929470, LOC101929609, LOC102606466, LOC102723701, LOC102723834, LOC105274304, LOC105369167, LOC105369558, LOC105370047, LOC105370532, LOC105370777, LOC105370947, LOC105371062, LOC105371773, LOC105371956, LOC105372165,
LOC105372295, LOC105372424, LOC105372430, LOC105372480, LOC105372988, LOC105373223, LOC105373496, LOC105373974, LOC105374235, LOC105374655, LOC105374780, LOC105374910, LOC105375743, LOC105375753, LOC105375924, LOC105376713, LOC105378482, LOC105378933, LOC105379109, LOC107984851, LOC107984948, LOC107985380, LOC107986277, LOC107986375, LOC112268136,
LOC112268270, LOC122526780, LOC124900193, LOC124900268, LOC124900275, LOC124900393, LOC124900414, LOC124900637, LOC124901355, LOC124902013, LOC124902453, LOC124902477, LOC124902629, LOC124902694, LOC124903031, LOC124903074, LOC124903523, LOC124903567, LOC124904048, LOC124904154, LOC124904242, LOC124904478, LOC124904631, LOC124904686, LOC124904795,
LOC124904890, LOC124904917, LOC124905013, LOC124905119, LOC124905134, LOC124906209, LOC124909376, LOC127814295, LOC284788, LOC388282, LOC389602, LOC390332, LOC93429, LOH12CR2, LONP1, LONRF1, LONRF3, LOX, LOXL2, LOXL2-AS1, LPAL2, LPAR2, LPAR6, LPCAT4, LPIN1,
LPIN2, LPIN3, LPP, LRATD2, LRCH3, LRCH4, LRFN4, LRIG3, LRMDA, LRP1, LRP10, LRP12, LRP2BP, LRP3, LRP6, LRPPRC, LRR1, LRRC1, LRRC14, LRRC2-AS1, LRRC20, LRRC23, LRRC27, LRRC28, LRRC31,
LRRC37A3, LRRC37A6P, LRRC41, LRRC42, LRRC46, LRRC47, LRRC58, LRRC63, LRRC7, LRRC78P, LRRC8A, LRRC8C-DT, LRRC8D, LRRC8E, LRRC9, LRRFIP2, LRRK1, LRSAM1, LSM1, LSM12, LSM14B, LSM4, LSM5, LSP1, LSR,
LSS, LTAP1, LTBP1, LTBP3, LTBP4, LUC7L2, LUC7L3, LUCAT1, LURAP1L-AS1, LUZP1, LY6G5C, LY6H, LY6K, LYPD1, LYPD6B, LYPLA2, LYRM1, LYSMD3, LZIC, LZTR1, LZTS2, LZTS3, M1AP, MAB21L1, MAB21L3,
MACF1, MACIR, MACROD1, MACROD2, MACROH2A1, MAD1L1, MAEL, MAF1, MAFF, MAFK, MAGEF1, MAGI1, MAGI2, MAGI2-AS3, MAGI3, MAGOHB, MAIP1, MAJIN, MAK16, MAL2, MALAT1, MALSU1, MALT1, MAML1, MAN1A2,
MAN2A2, MAN2C1, MANBAL, MANSC1, MANSC4, MAP1LC3B, MAP2K3, MAP2K7, MAP3K12, MAP3K14, MAP3K21, MAP3K3, MAP3K4, MAP3K5, MAP3K7CL, MAP3K8, MAP3K9, MAP4, MAP4K1, MAP4K3, MAP4K3-DT, MAP4K4, MAP4K5, MAP7D1, MAPDA,
MAPK10, MAPK13, MAPK14, MAPK1IP1L, MAPK6, MAPK6-DT, MAPK7, MAPK8, MAPK8IP2, MAPK9, MAPK9-DT, MAPKAPK3, MARCHF10-AS1, MARCHF3, MARCHF7, MARK1, MARK2P5, MARK4, MARVELD1, MAST2, MAST4, MATCAP2, MATN1-AS1, MATR3, MAX,
MAZ, MBD1, MBD3, MBD3L1, MBD6, MBL1P, MBL2, MBLAC2, MBNL1, MBTD1, MBTPS1, MCC, MCCC1, MCCC2, MCF2L, MCF2L2, MCFD2, MCM2, MCM3AP-AS1, MCM8, MCM8-AS1, MCMBP, MCOLN1, MCOLN2, MCRIP2,
MCRS1, MCTP1, MCTS1, MDH1, MDM2, MDM4, MDP1, ME1, MEA1, MED19, MED23, MED24, MED25, MED6, MED8, MEF2C, MEF2C-AS1, MEF2D, MEFV, MEGF6, MEIS2, MELK, MELTF, MELTF-AS1, MEMO1,
MEPCE, MERTK, MESD, MEST, MET, METAP1D, METTL1, METTL13, METTL15, METTL16, METTL21A, METTL23, METTL25, METTL25B, METTL26, METTL4, METTL6, METTL8, METTL9, MFAP2, MFN2, MFSD1, MFSD11, MFSD12, MFSD8,
MGAT1, MGAT4B, MGAT5B, MGC16275, MGC27382, MGLL, MGME1, MGRN1, MGST3, MHENCR, MIA2, MIA2-AS1, MIB2, MICA, MICAL2, MICAL3, MICALL1, MICALL2, MICB, MICOS10-DT, MICOS13, MID1, MIDEAS, MIDN, MIEF1,
MIER1, MIF, MIF4GD, MIF4GD-DT, MIIP, MIMS1, MINCR, MINDY2, MINDY2-DT, MIPEP, MIPEPP3, MIPOL1, MIR100HG, MIR1208, MIR1252, MIR1283-2, MIR1302-3, MIR145, MIR1470, MIR153-1, MIR1538, MIR155HG, MIR17HG, MIR193BHG, MIR210,
MIR210HG, MIR2113HG, MIR22HG, MIR23A, MIR27A, MIR298, MIR30B, MIR31, MIR3124, MIR3142HG, MIR3143, MIR3178, MIR3180-5, MIR3188, MIR3195, MIR320A, MIR34AHG, MIR3649, MIR3667HG, MIR3681HG, MIR375, MIR378D2HG, MIR3912, MIR3913-1, MIR3914-1,
MIR3924, MIR3926-2, MIR3936HG, MIR4258, MIR4289, MIR4293, MIR4425, MIR4434, MIR4435-2HG, MIR4462, MIR4470, MIR4474, MIR4492, MIR4510, MIR4515, MIR4519, MIR4520-2, MIR4521, MIR4522, MIR4645, MIR4664, MIR4666A, MIR4673, MIR4674, MIR4719,
MIR4727, MIR4730, MIR4754, MIR4795, MIR4999, MIR5087, MIR5093, MIR5094, MIR5188, MIR548AL, MIR548U, MIR549A, MIR5700, MIR574, MIR583, MIR584, MIR587, MIR619, MIR638, MIR6821, MIR6853, MIR6888, MIR760, MIR762HG, MIR7845,
MIR7848, MIR8078, MIR9-3HG, MIR933, MIR99AHG, MIRLET7I, MIRLET7IHG, MIS18BP1, MITD1, MITF, MIX23, MKKS, MKLN1-AS, MKRN1, MKRN2, MKRN2OS, MKS1, MKX, MLEC, MLH3, MLLT1, MLLT3, MLST8, MLX, MLXIP,
MMACHC, MMADHC, MMD, MMEL1, MMP1, MMP11, MMP13, MMP2, MMP24OS, MMS22L, MMUT, MNMIP1, MNT, MOB3A, MOGAT3, MORC2, MORF4L1, MORN1, MOSPD2, MOSPD3, MPC1, MPDZ, MPG, MPHOSPH9, MPI,
MPIG6B, MPP3, MPP4, MPPE1, MPV17L, MPZL1, MRC2, MRGBP, MRGPRG-AS1, MRM2, MRM3, MROH1, MROH9, MRPL10, MRPL12, MRPL14, MRPL20, MRPL20-AS1, MRPL27, MRPL33, MRPL38, MRPL39, MRPL4, MRPL40, MRPL45,
MRPL48, MRPL51, MRPL55, MRPL58, MRPS12, MRPS14, MRPS15, MRPS18B, MRPS23, MRPS24, MRPS26, MRPS27, MRPS28, MRPS31, MRPS31P5, MRPS5, MRPS9-AS1, MRS2, MRTFA, MRTO4, MS4A5, MSANTD3, MSC, MSC-AS1, MSH6,
MSL2, MSMP, MSRB1, MSTO1, MT-ATP6, MT-ATP8, MT-CO1, MT-CO3, MT-ND1, MT-ND2, MT-ND3, MT-ND4, MT-ND4L, MT-ND5, MT-ND6, MT-RNR1, MT-RNR2, MT-TA, MT-TC, MT-TE, MT-TF, MT-TG, MT-TH, MT-TI, MT-TK,
MT-TL1, MT-TL2, MT-TM, MT-TN, MT-TP, MT-TQ, MT-TR, MT-TS1, MT-TS2, MT-TT, MT-TV, MT-TW, MT-TY, MT1X, MT2A, MTAP, MTBP, MTCH1, MTCH2, MTCL1, MTCL2, MTCL3, MTCO2P4, MTCO3P12, MTCP1,
MTERF3, MTF2, MTFR1, MTFR1L, MTG1, MTHFD1L, MTHFD2L, MTHFD2P1, MTHFR, MTHFS, MTIF2, MTIF3, MTLN, MTMR12, MTMR2, MTMR3, MTNAP1, MTND5P11, MTND5P19, MTR, MTRFR, MTSS2, MTUS1, MTUS1-DT, MTX1,
MTX2, MUC1, MUS81, MVK, MXD3, MXI1, MXRA7, MYADM, MYBL1, MYC, MYCBP2, MYCL, MYCNUT, MYDGF, MYEOV, MYG1, MYH10, MYH9, MYH9-DT, MYL12A, MYL6, MYL6B, MYL6B-AS1, MYL9, MYLIP,
MYO10, MYO18A, MYO19, MYO1B, MYO1B-AS1, MYO1C, MYO1E, MYO5C, MYO9A, MYO9B, MYOF, MZF1, MZT2A, MZT2B, NAA20, NAA30, NAA40, NAA50, NAA50P2, NAA60, NAA80, NAALADL2, NAB1, NAB2, NABP1,
NABP2, NACA, NACAD, NACC2, NADK, NADK2, NAE1, NAGA, NAGLU, NAIF1, NALT1, NAMPT, NAMPT-AS1, NANOS3, NAP1L1, NAP1L4, NAPA, NAPEPLD, NAPG, NARF, NARF-AS2, NARS1, NAT10, NAT14, NAT16,
NAT9, NAV2, NAV3, NBEA, NBEAL1, NBEAL2, NBN, NBPF1, NBPF3, NCAPG2, NCBP1, NCBP2, NCBP2AS2, NCEH1, NCK1, NCK1-DT, NCKAP5L, NCKIPSD, NCOA2, NCOA3, NCOA5, NCOA7, NCOR1, NCOR2, NDC1,
NDC80, NDE1, NDEL1, NDRG1, NDST1, NDST2, NDUFA11, NDUFA13, NDUFAB1, NDUFAF1, NDUFAF3, NDUFAF6, NDUFAF7, NDUFAF8, NDUFB1, NDUFB10, NDUFB4, NDUFB8, NDUFB9, NDUFC1, NDUFC2, NDUFC2-KCTD14, NDUFS3, NDUFS7, NDUFV2-AS1,
NDUFV3, NEAT1, NEBL, NECAB3, NECAP2, NECTIN1, NECTIN3, NEDD4L, NEFH, NEGR1, NEIL2, NEK2, NEK2-DT, NEK6, NEK7, NEK9, NELFA, NEMP1, NEPRO-AS1, NEURL2, NEURL3, NEURL4, NEXN-AS1, NF2, NFAT5,
NFATC4, NFE2L1, NFE2L1-DT, NFE2L2, NFIA, NFIC, NFKB1, NFKB2, NFKBIA, NFKBIB, NFKBIZ, NFS1, NFX1, NFYA, NFYC, NGEF, NGF, NGLY1, NGRN, NHEJ1, NHLRC1, NHLRC4, NHS, NHSL3, NIBAN1,
NIBAN2, NINL, NIPA1, NIPA2, NIPAL1, NIPBL, NIPSNAP2, NISCH, NIT1, NKAIN1, NKAIN4, NKD1, NKILA, NKIRAS1, NKIRAS2, NKTR, NLE1, NLGN1, NLRP1, NMD3, NME1, NME1-NME2, NME2, NME6, NME7,
NMNAT1, NMRAL1, NMT1, NNMT, NNT, NOC3L, NOC4L, NOCT, NOD2, NOL3, NOL4L, NOL7, NOL8, NOL9, NOLC1, NOP10, NOP53, NOP56, NOPCHAP1, NORAD, NOSIP, NOTCH1, NOTO, NOX5, NOXO1,
NPAS1, NPAS2, NPC1, NPHP3, NPHP3-ACAD11, NPHP3-AS1, NPIPB8, NPL, NPLOC4, NPM1, NPPB, NPPC, NPTN, NPTXR, NPW, NQO1, NQO1-DT, NQO2, NR0B2, NR1D1, NR1D2, NR1H2, NR2C1, NR2C2AP, NR2F1
